Disease: Liddle Syndrome 3
Species: Rattus norvegicus
Database: Rat Genome Database disease ontology annotations
Identifier: DOID:9009241
Synonyms: LIDLS3
Parent terms: is a Liddle syndrome
Evidence codes: ISO sequence orthology

Genes annotated directly (1):
- Scnn1a (sodium channel epithelial 1 subunit alpha): ISO from OMIM; ISO from ClinVar PMID:10403853
